GO term: single-stranded DNA exodeoxyribonuclease activity
Species: Sus scrofa
Database: Gene Ontology annotations
Description: Catalysis of the sequential cleavage of mononucleotides from a free 5' or 3' terminus of a single-stranded DNA molecule.
Identifier: GO:0008297
Parent terms: is a DNA exonuclease activity, producing 5'-phosphomonoesters
Child terms with annotated genes: single-stranded DNA 3'-5' DNA exonuclease activity (5); single-stranded DNA 5'-3' DNA exonuclease activity (3)
Aspect: molecular function
Evidence codes: IEA electronic annotation

Genes annotated directly (1):
- MGME1 (mitochondrial genome maintenance exonuclease 1): enables, IEA

Further genes annotated to more specific terms (7):
- EXD2 (exonuclease 3'-5' domain containing 2)
- EXO1 (exonuclease 1)
- EXO5 (exonuclease 5)
- ISG20 (interferon stimulated exonuclease gene 20)
- MEIOB (meiosis specific with OB-fold)
- POLE (DNA polymerase epsilon, catalytic subunit)
- POLG (DNA polymerase gamma, catalytic subunit)
